Organism: Sus scrofa
Source: Gene Ontology annotations
Aspect: biological process
Evidence codes: IBA biological aspect of ancestor; IEA electronic annotation; ISS sequence or structural similarity

Genes annotated directly (5):
- CAPN2 (calpain 2): involved in, ISS
- LAMTOR5 (late endosomal/lysosomal adaptor, MAPK and MTOR activator 5): involved in, ISS; IEA
- A0A5G2Q9Z5: involved in, IBA
- LAMTOR4 (late endosomal/lysosomal adaptor, MAPK and MTOR activator 4): involved in, IEA; IBA
- LAMTOR1 (late endosomal/lysosomal adaptor, MAPK and MTOR activator 1): involved in, IEA; IBA

Genes annotated directly: involved in, IEA (27):
MIR342, SPAAR, MIR224, IPO5, RRAGB, MIR545, SESN3, MIR421, RRAGD, SESN2, SLC38A9, CPEB3, SESN1, RBX1, MTOR, ATP6V0D1, MIR95, KLHL22, CUL3, ATP6V1A, GLRA2, RRAGA, LARS1, MIR455, RRAGC,
NEURL1, GLRA1

Genes annotated directly: involved in, IBA; IEA (4):
- LAMTOR3 (late endosomal/lysosomal adaptor, MAPK and MTOR activator 3)
- RPTOR (regulatory associated protein of MTOR complex 1)
- SH3BP4 (SH3 domain binding protein 4)
- LAMTOR2 (late endosomal/lysosomal adaptor, MAPK and MTOR activator 2)

Complexes and other annotated entities (1):
- miRNA (multiple genes): involved in, IEA

Further genes annotated to more specific terms (8):
- CASTOR1 (cytosolic arginine sensor for mTORC1 subunit 1)
- CASTOR2 (cytosolic arginine sensor for mTORC1 subunit 2)
- EP300 (E1A binding protein p300)
- MAT2A (methionine adenosyltransferase 2A)
- SAMTOR (S-adenosylmethionine sensor upstream of mTORC1)
- STAMBPL1 (STAM binding protein like 1)
- UBR1 (ubiquitin protein ligase E3 component n-recognin 1)
- UBR2 (ubiquitin protein ligase E3 component n-recognin 2)

GO term: cellular response to amino acid stimulus
Any process that results in a change in state or activity of a cell (in terms of movement, secretion, enzyme production, gene expression, etc.) as a result of an amino acid stimulus. An amino acid is a carboxylic acids containing one or more amino groups.
Identifier: GO:0071230
Synonyms: cellular response to amino acid
Parent terms: is a response to amino acid; is a cellular response to acid chemical
Child terms with annotated genes: cellular response to methionine (3); cellular response to L-leucine (12); cellular response to L-arginine (2)
